GO term: monoatomic ion channel complex
Species: Drosophila melanogaster
Database: Gene Ontology annotations
Description: A protein complex that spans a membrane and forms a water-filled channel across the phospholipid bilayer allowing selective monoatomic ion transport down its electrochemical gradient.
Identifier: GO:0034702
Parent terms: is a transmembrane transporter complex
Child terms with annotated genes: acetylcholine-gated channel complex (11); ionotropic glutamate receptor complex (12); cation channel complex (105); chloride channel complex (3)
Aspect: cellular component
Evidence codes: IDA direct assay

Genes annotated directly (2):
- ppk (pickpocket): part of, IDA PMID:25456135
- ppk26 (pickpocket 26): part of, IDA PMID:25456135

Further genes annotated to more specific terms (131):
- Or49a (Odorant receptor 49a)
- clumsy (clumsy)
- trpl (transient receptor potential-like)
- Elk (Eag-like K[+] channel)
- Orai (orai)
- sei (seizure)
- Ca-beta (Ca2+-channel-protein-beta-subunit)
- Or63a (Odorant receptor 63a)
- Hk (Hyperkinetic)
- CngB (Cyclic nucleotide-gated ion channel subunit B)
- nan (nanchung)
- ATPsynO (ATP synthase, oligomycin sensitivity conferring protein)
- Or22c (Odorant receptor 22c)
- ppk30 (pickpocket 30)
- Stim (Stromal interaction molecule)
- CG1824 (uncharacterized protein)
- Shawl (Shaw-like)
- GluRIID (Glutamate receptor IID)
- Or83c (Odorant receptor 83c)
- ATPsynC (ATP synthase, subunit C)
- Shab (Shaker cognate b)
- ClC-b (Chloride channel-b)
- Or67b (Odorant receptor 67b)
- Or42a (Odorant receptor 42a)
- CG17300 (uncharacterized protein)
- Or30a (Odorant receptor 30a)
- NtR (NtR)
- CG15459 (uncharacterized protein)
- KaiR1D (Kainate-type ionotropic glutamate receptor subunit 1D)
- na (narrow abdomen)
- Neb-cGP (Neb-cGP)
- Dpp10 (Dipeptidyl peptidase 10)
- CG15458 (uncharacterized protein)
- mt:ATPase8 (mitochondrial ATPase subunit 8)
- ppk19 (pickpocket 19)
- GluRIIA (Glutamate receptor IIA)
- GluRIB (Glutamate receptor IB)
- MICU1 (Mitochondrial calcium uptake 1)
- KCNQ (KCNQ potassium channel)
- Or19b (Odorant receptor 19b)
- ATPsynD (ATP synthase, subunit D)
- GluRIIC (Glutamate receptor IIC)
- Shal (Shaker cognate l)
- Or85c (Odorant receptor 85c)
- eag (ether a go-go)
- Ih (I[[h]] channel)
- ATPsynbeta (ATP synthase, beta subunit)
- Or45b (Odorant receptor 45b)
- knon (knotted onions)
- ATPsynF (ATP synthase, subunit F)
- CG42638 (uncharacterized protein)
- Or83a (Odorant receptor 83a)
- CG16868 (uncharacterized protein)
- Or69a (Odorant receptor 69a)
- trp (transient receptor potential)
- Ca-alpha1T (Ca[2+]-channel protein alpha[[1]] subunit T)
- ATPsyndelta (ATP synthase, delta subunit)
- CG42260 (uncharacterized protein)
- Trpgamma (Transient receptor potential cation channel gamma)
- ATPsynbetaL (ATP synthase, beta subunit-like)
- nAChRalpha1 (nicotinic Acetylcholine Receptor alpha1)
- Shaw (Shaker cognate w)
- MICU3 (Mitochondrial calcium uptake 3)
- CngA (Cyclic nucleotide-gated ion channel subunit A)
- Or85b (Odorant receptor 85b)
- nAChRalpha7 (nicotinic Acetylcholine Receptor alpha7)
- nAChRbeta2 (nicotinic Acetylcholine Receptor beta2)
- Trpml (Transient receptor potential cation channel, mucolipin)
- EMRE (Essential MCU regulator)
- pyx (pyrexia)
- Cngl (Cyclic nucleotide-gated ion channel-like)
- Or13a (Odorant receptor 13a)
- Or92a (Odorant receptor 92a)
- unc80 (uncoordinated 80)
- nAChRalpha6 (nicotinic Acetylcholine Receptor alpha6)
- HisCl1 (Histamine-gated chloride channel subunit 1)
- nAChRbeta1 (nicotinic Acetylcholine Receptor beta1)
- Ca-alpha1D (Ca[2+]-channel protein alpha[[1]] subunit D)
- Nmdar2 (NMDA receptor 2)
- CG4704 (uncharacterized protein)
- Trpm (Transient receptor potential cation channel, subfamily M)
- cac (cacophony)
- nAChRalpha2 (nicotinic Acetylcholine Receptor alpha2)
- Nmdar1 (NMDA receptor 1)
- nompC (no mechanoreceptor potential C)
- Or24a (Odorant receptor 24a)
- ATPsynE (ATP synthase, subunit E)
- ATPsynGL (ATP synthase, subunit G-like)
- nAChRalpha3 (nicotinic Acetylcholine Receptor alpha3)
- GluRIA (Glutamate receptor IA)
- Ca-Ma2d (Ca[2+] channel Muscle-specific alpha2/delta subunit)
- Or85d (Odorant receptor 85d)
- Or65c (Odorant receptor 65c)
- Neto (Neuropilin and tolloid-like)
- Or98b (Odorant receptor 98b)
- para (paralytic)
- pain (painless)
- stj (straightjacket)
- nAChRalpha5 (nicotinic Acetylcholine Receptor alpha5)
- nAChRbeta3 (nicotinic Acetylcholine Receptor beta3)
- iav (inactive)
- ATPsynepsilonL (ATP synthase, epsilon subunit-like)
- blw (bellwether)
- NaCP60E (Na channel protein 60E)
- Sh (Shaker)
- Mid1 (Mid1)
- Or1a (Odorant receptor 1a)
- Or94a (Odorant receptor 94a)
- Or45a (Odorant receptor 45a)
- ATPsyngamma (ATP synthase, gamma subunit)
- Orco (Odorant receptor co-receptor)
- nAChRalpha4 (nicotinic Acetylcholine Receptor alpha4)
- GluRIIE (Glutamate receptor IIE)
- GluRIIB (Glutamate receptor IIB)
- ATPsynCF6 (ATP synthase, coupling factor 6)
- Or74a (Odorant receptor 74a)
- sun (stunted)
- unc79 (uncoordinated 79)
- wtrw (water witch)
- MCU (Mitochondrial calcium uniporter)
- Ork1 (Open rectifier K[+] channel 1)
- TrpA1 (Transient receptor potential cation channel A1)
- Or65b (Odorant receptor 65b)
- ATPsynCF6L (ATP synthase, coupling factor 6-like)
- stol (stolid)
- mt:ATPase6 (mitochondrial ATPase subunit 6)
- Pkd2 (Polycystic kidney disease 2)
- ATPsynB (ATP synthase, subunit B)
- ATPsynG (ATP synthase, subunit G)
- ort (ora transientless)
- Or42b (Odorant receptor 42b)
